Organism: Aspergillus nidulans FGSC A4
Source: Gene Ontology annotations
Aspect: biological process
Evidence codes: IBA biological aspect of ancestor; IEA electronic annotation

Genes annotated directly (1):
- ANIA_08203 (glutamine-dependent NAD(+) synthetase): involved in, IEA

Genes annotated directly: involved in, IBA (4):
- ANIA_01745 (nicotinamide/nicotinic acid mononucleotide adenylyltransferase)
- ANIA_04439 (nicotinamide-nucleotide adenylyltransferase)
- ANIA_06490 (purine-nucleoside phosphorylase)
- ANIA_09116 (nicotinate phosphoribosyltransferase)

GO term: NAD+ biosynthetic process via the salvage pathway
The chemical reactions and pathways resulting in the formation of nicotinamide-adenine dinucleotide (NAD+) from vitamin B3 derivatives (including nicotinic acid (NA) and nicotinamide (NAM)), beta-nicotinamide D-ribonucleotide (NMN), nicotinamide riboside (NR) or nicotinate riboside (NAR), without de novo synthesis.
Identifier: GO:0034355
Synonyms: NAD biosynthetic process via the salvage pathway; NAD salvage; NAD salvage pathway
Parent terms: is a NAD+ biosynthetic process; is a pyridine nucleotide salvage; is a purine nucleotide salvage
